Drug toxicity
Homo sapiens, DisGeNET, curated associations

UMLS: C0013221
Class: Injury or Poisoning

Associated genes (84):
- ABCB1 (ATP binding cassette subfamily B member 1): score 0.50; CTD; 4 papers
- NAT1 (N-acetyltransferase 1): score 0.30; CTD; 1 papers
- NAT2 (N-acetyltransferase 2): score 0.30; CTD; 2 papers
- ACHE (acetylcholinesterase (Yt blood group)): score 0.30; CTD; 1 papers
- ADORA1 (adenosine A1 receptor): score 0.30; CTD; 1 papers
- ADORA2A (adenosine A2a receptor): score 0.30; CTD; 1 papers
- AFM (afamin): score 0.30; CTD; 1 papers
- AHSG (alpha 2-HS glycoprotein): score 0.30; CTD; 1 papers
- ALB (albumin): score 0.30; CTD; 2 papers
- AMBP (alpha-1-microglobulin/bikunin precursor): score 0.30; CTD; 1 papers
- ATIC (5-aminoimidazole-4-carboxamide ribonucleotide formyltransferase/IMP cyclohydrolase): score 0.30; CTD; 1 papers
- B2M (beta-2-microglobulin): score 0.30; CTD; 1 papers
- BCHE (butyrylcholinesterase): score 0.30; CTD; 1 papers
- C3 (complement C3): score 0.30; CTD; 1 papers
- CLU (clusterin): score 0.30; CTD; 2 papers
- ABCC2 (ATP binding cassette subfamily C member 2): score 0.30; CTD; 3 papers
- CP (ceruloplasmin): score 0.30; CTD; 1 papers
- CSF2 (colony stimulating factor 2): score 0.30; CTD; 1 papers
- CSF3 (colony stimulating factor 3): score 0.30; CTD; 2 papers
- CST3 (cystatin C): score 0.30; CTD; 1 papers
- CYP1A2 (cytochrome P450 family 1 subfamily A member 2): score 0.30; CTD; 1 papers
- CYP2C8 (cytochrome P450 family 2 subfamily C member 8): score 0.30; CTD; 1 papers
- CYP2C9 (cytochrome P450 family 2 subfamily C member 9): score 0.30; CTD; 3 papers
- CYP2D6 (cytochrome P450 family 2 subfamily D member 6 (gene/pseudogene)): score 0.30; CTD; 1 papers
- CYP2E1 (cytochrome P450 family 2 subfamily E member 1): score 0.30; CTD; 1 papers
- DHFR (dihydrofolate reductase): score 0.30; CTD; 1 papers
- EPHA7 (EPH receptor A7): score 0.30; CTD; 1 papers
- EPHX2 (epoxide hydrolase 2): score 0.30; CTD; 1 papers
- FGA (fibrinogen alpha chain): score 0.30; CTD; 1 papers
- GC (GC vitamin D binding protein): score 0.30; CTD; 1 papers
- NR3C1 (nuclear receptor subfamily 3 group C member 1): score 0.30; CTD; 1 papers
- GSTA1 (glutathione S-transferase alpha 1): score 0.30; CTD; 1 papers
- HLA-B (major histocompatibility complex, class I, B): score 0.30; CTD; 6 papers
- HLA-C (major histocompatibility complex, class I, C): score 0.30; CTD; 1 papers
- HMGB1 (high mobility group box 1): score 0.30; CTD; 1 papers
- HMOX1 (heme oxygenase 1): score 0.30; CTD; 1 papers
- HP (haptoglobin): score 0.30; CTD; 1 papers
- HPX (hemopexin): score 0.30; CTD; 1 papers
- HTR2B (5-hydroxytryptamine receptor 2B): score 0.30; CTD; 1 papers
- IGF1 (insulin like growth factor 1): score 0.30; CTD; 1 papers
- IGFBP1 (insulin like growth factor binding protein 1): score 0.30; CTD; 1 papers
- IL3 (interleukin 3): score 0.30; CTD; 1 papers
- LCN2 (lipocalin 2): score 0.30; CTD; 1 papers
- KITLG (KIT ligand): score 0.30; CTD; 1 papers
- ABCC1 (ATP binding cassette subfamily C member 1 (ABCC1 blood group)): score 0.30; CTD; 1 papers
- MTHFR (methylenetetrahydrofolate reductase): score 0.30; CTD; 11 papers
- MTR (5-methyltetrahydrofolate-homocysteine methyltransferase): score 0.30; CTD; 2 papers
- MTRR (5-methyltetrahydrofolate-homocysteine methyltransferase reductase): score 0.30; CTD; 1 papers
- NFE2L2 (NFE2 like bZIP transcription factor 2): score 0.30; CTD; 1 papers
- ORM1 (orosomucoid 1): score 0.30; CTD; 1 papers
- SERPINA1 (serpin family A member 1): score 0.30; CTD; 1 papers
- PLG (plasminogen): score 0.30; CTD; 1 papers
- PPARA (peroxisome proliferator activated receptor alpha): score 0.30; CTD; 1 papers
- PTGS2 (prostaglandin-endoperoxide synthase 2): score 0.30; CTD; 1 papers
- REN (renin): score 0.30; CTD; 1 papers
- SHMT1 (serine hydroxymethyltransferase 1): score 0.30; CTD; 1 papers
- SLC19A1 (solute carrier family 19 member 1): score 0.30; CTD; 1 papers
- SLCO2A1 (solute carrier organic anion transporter family member 2A1): score 0.30; CTD; 1 papers
- SOD1 (superoxide dismutase 1): score 0.30; CTD; 1 papers
- SPP1 (secreted phosphoprotein 1): score 0.30; CTD; 1 papers
- TCN2 (transcobalamin 2): score 0.30; CTD; 1 papers
- TF (transferrin): score 0.30; CTD; 1 papers
- THBD (thrombomodulin): score 0.30; CTD; 1 papers
- TLR1 (toll like receptor 1): score 0.30; CTD; 1 papers
- TLR2 (toll like receptor 2): score 0.30; CTD; 1 papers
- TOP1 (DNA topoisomerase I): score 0.30; CTD; 1 papers
- TTR (transthyretin): score 0.30; CTD; 1 papers
- TYMS (thymidylate synthetase): score 0.30; CTD; 4 papers
- CES2 (carboxylesterase 2): score 0.30; CTD; 1 papers
- CACNA1H (calcium voltage-gated channel subunit alpha1 H): score 0.30; CTD; 1 papers
- ABCG2 (ATP binding cassette subfamily G member 2 (JR blood group)): score 0.30; CTD; 1 papers
- HOMER1 (homer scaffold protein 1): score 0.30; CTD; 1 papers
- ABCC4 (ATP binding cassette subfamily C member 4 (PEL blood group)): score 0.30; CTD; 1 papers
- SLC34A2 (solute carrier family 34 member 2): score 0.30; CTD; 1 papers
- SLCO1B1 (solute carrier organic anion transporter family member 1B1): score 0.30; CTD; 1 papers
- PLK2 (polo like kinase 2): score 0.30; CTD; 1 papers
- HAVCR1 (hepatitis A virus cellular receptor 1): score 0.30; CTD; 3 papers
- UGT1A1 (UDP glucuronosyltransferase family 1 member A1): score 0.30; CTD; 1 papers
- MOCOS (molybdenum cofactor sulfurase): score 0.30; CTD; 1 papers
- VKORC1 (vitamin K epoxide reductase complex subunit 1): score 0.30; CTD; 1 papers
- ARID5B (AT-rich interaction domain 5B): score 0.30; CTD; 1 papers
- ABCC12 (ATP binding cassette subfamily C member 12): score 0.30; CTD; 1 papers
- HSPB6 (heat shock protein family B (small) member 6): score 0.30; CTD; 1 papers
- COMMD1 (copper metabolism domain containing 1): score 0.30; CTD; 1 papers
